TG(18:1(9Z)/22:6(4Z,7Z,10Z,13Z,16Z,19Z)/22:1(13Z))
Homo sapiens, Harmonizome dataset HMDB Metabolites of Enzymes

Link: http://www.hmdb.ca/metabolites/HMDB50264
Set type: metabolite
Association: protein-metabolite associations by manual literature curation
Measurement: association by literature curation

Genes (34):
- PNPLA3 (patatin like domain 3, 1-acylglycerol-3-phosphate O-acyltransferase)
- MOGAT2 (monoacylglycerol O-acyltransferase 2)
- PNLIP (pancreatic lipase)
- PNPLA4 (patatin like domain 4, phospholipase and triacylglycerol lipase)
- APOA4 (apolipoprotein A4)
- PNLIPRP1 (pancreatic lipase related protein 1)
- APOA5 (apolipoprotein A5)
- MOGAT3 (monoacylglycerol O-acyltransferase 3)
- SLC27A1 (solute carrier family 27 member 1)
- APOC3 (apolipoprotein C3)
- APOA1 (apolipoprotein A1)
- P4HB (prolyl 4-hydroxylase subunit beta)
- CPT1B (carnitine palmitoyltransferase 1B)
- LIPC (lipase C, hepatic type)
- MTTP (microsomal triglyceride transfer protein)
- CES1 (carboxylesterase 1)
- CD36 (CD36 molecule (CD36 blood group))
- CETP (cholesteryl ester transfer protein)
- LIPF (lipase F, gastric type)
- APOB (apolipoprotein B)
- CPT2 (carnitine palmitoyltransferase 2)
- LPL (lipoprotein lipase)
- DGAT2 (diacylglycerol O-acyltransferase 2)
- PLB1 (phospholipase B1)
- CEL (carboxyl ester lipase)
- LIPG (lipase G, endothelial type)
- DGAT1 (diacylglycerol O-acyltransferase 1)
- LIPA (lipase A, lysosomal acid type)
- CPT1A (carnitine palmitoyltransferase 1A)
- MGLL (monoglyceride lipase)
- PNLIPRP2 (pancreatic lipase related protein 2 (gene/pseudogene))
- LIPE (lipase E, hormone sensitive type)
- MOGAT1 (monoacylglycerol O-acyltransferase 1)
- APOE (apolipoprotein E)
